Organism: Gallus gallus
Source: Gene Ontology annotations
Aspect: molecular function
Evidence codes: IEA electronic annotation

Genes annotated directly (1):
- WHSC1L1 (Wolf-Hirschhorn syndrome candidate 1-like 1): enables, IEA

GO term: histone H3K27 dimethyltransferase activity
Catalysis of the reaction: L-lysyl27-[histone H3] + 2 S-adenosyl-L-methionine = 2 H+ + N6,N6-dimethyl-L-lysyl27-[histone H3] + 2 S-adenosyl-L-homocysteine. This reaction is the successive addition of two methyl groups to the unmethylated lysine residue at position 27 of histone H3, producing histone H3K27me2.
Identifier: GO:0140952
Synonyms: histone H3-K27 dimethylase activity; histone H3K27 dimethylase activity; histone H3K27 mono/dimethylase activity; histone lysine N-dimethyltransferase activity (H3-K27 specific)
Parent terms: is a histone H3K27 methyltransferase activity
